# hsa-miR-183

Organism: Homo sapiens
Source: Harmonizome dataset TargetScan Predicted Nonconserved microRNA Targets
Set type: microRNA
Association: target gene-microRNA associations predicted using nonconserved miRNA seed sequences
Measurement: association by computational motif search

Genes (249):
MON2, KCNMB1, TRIM5, NARS2, PCK2, KLHL24, OTUD4, ZNF197, ZNF750, MICA, GPR34, MTERF2, DEPDC5, POLR1C, KLRD1, EEF1E1, GJA3, RELL1, CCL18, DNHD1, UFM1, IL33R, PI15, LCK, AMIGO2,
CCDC121, SPC25, UBA3, ACER2, MFSD6, GYPA, COLEC12, HLA-DMB, PRKACB, GRIPAP1, ASTN1, KBTBD6, AMD1, LOC200726, ITGB1, DYNC1I1, A1CF, ATP5IF1, GASK1B, NCAM1, POT1, PCGF6, EXO1, TRIM27, PIRT,
DHRSX, ABAT, NRIP2, OTOP2, FARSB, CSKMT, ZFAND5, FUT2, CSN1S1, PTGS2, DNAJC28, SCARA3, TMPRSS2, IFT56, ARHGAP6, CHRAC1, THRA, SLC7A6OS, SH3D19, GUCY1A1, WDFY1, COL24A1, G6PC1, NRAS, LYVE1,
CDC73, NFRKB, TUFT1, IKBKB, TSEN15, MICB, SLC25A51, MROH9, CNTD1, BUB3, KCND2, PLB1, PAFAH2, SLC25A52, VGLL3, MTCH2, SF1, POLR2C, CNRIP1, CCNDBP1, SPATS2, MAPK9, DNALI1, NFKB1, NCAM2,
TLCD4, EID1, NRCAM, CALCB, TSGA10, ALAD, USP48, CAVIN4, NEIL3, LMBR1, MDM4, IFT43, KY, KLHL23, PHF10, VAMP7, CCN2, SSX1, MED21, CALHM4, SSX7, MYOG, SLC6A19, TRAPPC11, CCNB1,
RIPOR2, PHOSPHO2-KLHL23, CECR2, LOC81691, TRIM16, PTP4A2, ING3, TCF7L2, IL15RA, GART, TMEM116, CTNNA2, SUCO, DENND4C, GNG4, OOSP2, TXNDC16, ZNF662, ANKRD26, UBXN8, MYF6, CD44, CLIP1, AKAP12, NHP2,
MSTO1, SIL1, RNMT, TMEM129, ARHGAP11A, TRIM16L, SFXN1, HECTD2, PIP5K1A, PTCD2, RPP30, MPO, ALDH5A1, C1orf116, GPR15LG, BBS7, C22orf39, STX18, NFKBIZ, SEMA4D, NDFIP2, SELENOT, VDAC1, SRSF12, EPB41L4B,
EED, TUBA8, LZTS3, ABCA8, NTRK2, DBI, HMG20B, LVRN, SSX4, SSX4B, GALK2, LRRC70, SPG7, PABPC1L2B, PALLD, MAPKAPK2, SERPINB13, FOXD4L1, BPNT2, PABPC1L2A, SFT2D3, CCP110, TPD52L3, SERPINA5, ABCG5,
ZNF75D, TIMM22, PLSCR4, HBEGF, PPP1R8, FOXD4, GAL3ST3, HOXD13, FGGY, ST8SIA3, GPNMB, RPE, HDHD2, BBIP1, SLC26A7, ATP10B, NOL9, EPHA7, SSX5, GIMAP1, LRRC1, FNBP1L, ITPR1, JAM3, TMEM209,
WRN, MAL, RNF168, SSRP1, BEX4, CDC42EP3, ACSM1, BEND3, RAPGEF4, TRAM1, GORAB, A4GALT, MICU1, UBE3C, HIF3A, SOWAHA, BCL10, CDCA7, THAP12, CLYBL, EDA2R, ATG5, UBE2V2, MITF

Link: http://www.targetscan.org/cgi-bin/targetscan/vert_70/targetscan.cgi?mirg=hsa-miR-183
